# Wilson disease

Organism: Homo sapiens
Source: DISEASES (Jensen lab), knowledge channel; confidence from 1 to 5

A metal metabolism disease that is characterized by excess copper stored in various body tissues, particularly the liver, brain, and corneas of the eyes.

Genes annotated directly (2):
- ATP7B (ATPase copper transporting beta): confidence 5, MedlinePlus
- PRNP (prion protein (Kanno blood group)): confidence 5, MedlinePlus

Identifier: DOID:893
Synonyms: cerebral pseudoscleroses; cerebral pseudosclerosis; copper storage disease; hepatic form of Wilson disease; Hepatocerebral Degeneration; hepatocerebral degenerations
Parent terms: is a liver disease; is a movement disease; is a basal ganglia disease; is a metal metabolism disorder; is a Nervous System Heredodegenerative Disorders; is a Metabolic Brain Diseases, Inborn
